# abnormal septation of the cloaca

Organism: Mus musculus
Source: Mouse Genome Informatics, Mammalian Phenotype annotations of single-gene genotypes

absence of or reduction in the separation of the single opening of the digestive, urinary, and reproductive tracts (cloaca) into multiple isolated openings during development, may result in hypospadia, reduced anogenital distance, or persistent cloaca

Genes whose perturbation gives this phenotype (4):
- Efnb2 (ephrin B2): Efnb2<tm1Henk>/Efnb2<tm1Henk> PMID:15223334; Efnb2<tm1Henk>/Efnb2<+> PMID:15223334
- Nog (noggin): Nog<tm1Amc>/Nog<tm1Amc> PMID:18028901
- Trp63 (transformation related protein 63): Trp63<tm1Fmc>/Trp63<tm1Fmc> PMID:12368184
- Wdpcp (WD repeat containing planar cell polarity effector): Wdpcp<cys40>/Wdpcp<cys40> PMID:24302887

Identifier: MP:0003125
Parent terms: is a abnormal embryonic cloaca morphology
